Organism: Candida albicans SC5314
Source: Gene Ontology annotations
Aspect: cellular component
Evidence codes: IBA biological aspect of ancestor

Genes annotated directly (3):
- CAALFM_C204730WA (uncharacterized protein): part of, IBA
- CAALFM_C600560WA (uncharacterized protein): part of, IBA
- POM152 (Pom152p): part of, IBA

GO term: nuclear pore transmembrane ring
A subcomplex of the nuclear pore complex (NPC) that spans the nuclear membrane and anchors the NPC to the nuclear envelope. In S. cerevisiae, the transmembrane ring is composed of Pom152p, Pom34p, and Ndc1p. In vertebrates, it is composed of Gp210, Ndc1, and Pom121. Components are arranged in 8-fold symmetrical 'spokes' around the central transport channel. A single 'spoke', can be isolated and is sometime referred to as the Ndc1 complex.
Identifier: GO:0070762
Synonyms: NDC1 complex; NDC1 subcomplex
Parent terms: is a nuclear protein-containing complex; part of nuclear pore
